Organism: Caenorhabditis elegans
Source: Alliance of Genome Resources disease annotations
Evidence codes: IEA electronic annotation

Associated genes (1):
- tars-1 (Threonine--tRNA ligase, cytoplasmic;threonine--tRNA ligase): implicated via orthology, IEA based on TARS2 (Hsa)

Disease: combined oxidative phosphorylation deficiency 21
A combined oxidative phosphorylation deficiency characterized either by onset within the first months of life of severe hypotonia, failure to thrive, epilepsy, and early death or by onset after 6 months of life with a milder course and longer survival that has material basis in homozygous or compound heterozygous mutation in the TARS2 gene on chromosome 1q21.2.
Identifier: DOID:0111465
Synonyms: COMBINED OXIDATIVE PHOSPHORYLATION DEFECT TYPE 21; COXPD21
Parent terms: is a autosomal recessive disease; is a combined oxidative phosphorylation deficiency
